# dorsal spinal cord interneuron anterior axon guidance

Organism: Rattus norvegicus
Source: Gene Ontology annotations
Aspect: biological process
Evidence codes: ISS sequence or structural similarity

The process in which the migration of an axon growth cone of a dorsal spinal cord interneuron is directed to a specific target site in the anterior direction along the anterior-posterior body axis in response to a combination of attractive and repulsive cues. The anterior-posterior axis is defined by a line that runs from the head or mouth of an organism to the tail or opposite end of the organism.

Genes annotated directly (1):
- Lhx9 (LIM homeobox 9): involved in, ISS

Identifier: GO:0097380
Parent terms: is a anterior/posterior axon guidance; is a dorsal spinal cord interneuron axon guidance
